Organism: Rattus norvegicus
Source: Gene Ontology annotations
Aspect: biological process
Evidence codes: IMP mutant phenotype

Genes annotated directly (1):
- Olfm2 (olfactomedin 2): involved in, IMP PMID:28062493

Further genes annotated to more specific terms (5):
Mir145, Mir182, Mir214, Mir221, Pdgfb

GO term: regulation of vascular associated smooth muscle cell dedifferentiation
Any process that modulates the frequency, rate or extent of vascular smooth muscle cell dedifferentiation.
Identifier: GO:1905174
Synonyms: regulation of vascular smooth muscle cell dedifferentiation
Parent terms: is a regulation of developmental process; is a regulation of cellular process
Regulates: regulates vascular associated smooth muscle cell dedifferentiation
Child terms with annotated genes: negative regulation of vascular associated smooth muscle cell dedifferentiation (2); positive regulation of vascular associated smooth muscle cell dedifferentiation (3)
